GO term: 3',5'-nucleotide bisphosphate phosphatase activity
Species: Sus scrofa
Database: Gene Ontology annotations
Description: Catalysis of the reaction: 3',5'-nucleoside bisphosphate + H20 = 5'-nucleoside monophosphate + phosphate.
Identifier: GO:0097657
Parent terms: is a phosphatase activity
Aspect: molecular function
Evidence codes: IEA electronic annotation; ISS sequence or structural similarity

Genes annotated directly (1):
- BPNT2 (3'(2'), 5'-bisphosphate nucleotidase 2): enables, ISS; IEA
